Compound: PRAZOSIN HYDROCHLORIDE
Species: Homo sapiens
Database: DGIdb

Targets (10):
- ADRA1A (adrenoceptor alpha 1A): inhibitor; ChEMBL
- ADRA1B (adrenoceptor alpha 1B): inhibitor; ChEMBL
- ADRA1D (adrenoceptor alpha 1D): inhibitor; ChEMBL
- CYP3A4 (cytochrome P450 family 3 subfamily A member 4): DTC
- GMNN (geminin DNA replication inhibitor): DTC
- HSD17B10 (hydroxysteroid 17-beta dehydrogenase 10): DTC
- KDM4E (lysine demethylase 4E): DTC
- POLK (DNA polymerase kappa): DTC
- RAD54L (RAD54 like): DTC
- TNF (tumor necrosis factor): NCI
